Organism: Homo sapiens
Source: Harmonizome dataset GDSC Cell Line Gene Expression Profiles
Set type: cell line
Association: gene-cell line associations by differential expression of gene across cell lines
Measurement: gene expression by microarray

High expression (147):
- BRCC3 (BRCA1/BRCA2-containing complex subunit 3)
- HAUS7 (HAUS augmin like complex subunit 7)
- NAA10 (N-alpha-acetyltransferase 10, NatA catalytic subunit)
- F8A1 (coagulation factor VIII associated 1)
- SMAD6 (SMAD family member 6)
- BCAP31 (B cell receptor associated protein 31)
- MECP2 (methyl-CpG binding protein 2)
- PLXNA3 (plexin A3)
- SLC10A3 (solute carrier family 10 member 3)
- NSDHL (NAD(P) dependent 3-beta-hydroxysteroid dehydrogenase NSDHL)
- TAFAZZIN (tafazzin, phospholipid-lysophospholipid transacylase)
- DNASE1L1 (deoxyribonuclease 1 like 1)
- IDH3G (isocitrate dehydrogenase (NAD(+)) 3 non-catalytic subunit gamma)
- CYB5B (cytochrome b5 type B)
- IRAK1 (interleukin 1 receptor associated kinase 1)
- ABLIM1 (actin binding LIM protein 1)
- TNFSF15 (TNF superfamily member 15)
- FAM50A (family with sequence similarity 50 member A)
- EMD (emerin)
- FAM3A (FAM3 metabolism regulating signaling molecule A)
- CETN2 (centrin 2)
- BAIAP3 (BAI1 associated protein 3)
- PLAAT4 (phospholipase A and acyltransferase 4)
- ABCD1 (ATP binding cassette subfamily D member 1)
- UBL4A (ubiquitin like 4A)
- SBSPON (somatomedin B and thrombospondin type 1 domain containing)
- F8 (coagulation factor VIII)
- SLC1A3 (solute carrier family 1 member 3)
- DKC1 (dyskerin pseudouridine synthase 1)
- VBP1 (VHL binding protein 1)
- HMGB3 (high mobility group box 3)
- SGPL1 (sphingosine-1-phosphate lyase 1)
- ATP6AP1 (ATPase H+ transporting accessory protein 1)
- TREH (trehalase)
- KLK10 (kallikrein related peptidase 10)
- RHOBTB3 (Rho related BTB domain containing 3)
- FAF2 (Fas associated factor family member 2)
- TMCO6 (transmembrane and coiled-coil domains 6)
- PHLDB1 (pleckstrin homology like domain family B member 1)
- BMPR2 (bone morphogenetic protein receptor type 2)
- GDI1 (GDP dissociation inhibitor 1)
- ALPG (alkaline phosphatase, germ cell)
- IDS (iduronate 2-sulfatase)
- TTC12 (tetratricopeptide repeat domain 12)
- CLDN9 (claudin 9)
- DDHD2 (DDHD domain containing 2)
- OGFR (opioid growth factor receptor)
- TNS4 (tensin 4)
- GALE (UDP-galactose-4-epimerase)
- SLC7A7 (solute carrier family 7 member 7)
- PPP1R14D (protein phosphatase 1 regulatory inhibitor subunit 14D)
- ARAP2 (ArfGAP with RhoGAP domain, ankyrin repeat and PH domain 2)
- SPINK5 (serine peptidase inhibitor Kazal type 5)
- DLG5 (discs large MAGUK scaffold protein 5)
- PARP12 (poly(ADP-ribose) polymerase family member 12)
- SLC37A4 (solute carrier family 37 member 4)
- JRKL (JRK like)
- TUG1 (taurine up-regulated 1)
- IKBKG (inhibitor of nuclear factor kappa B kinase regulatory subunit gamma)
- ZNF185 (zinc finger protein 185 with LIM domain)
- HIRA (histone cell cycle regulator)
- MMP7 (matrix metallopeptidase 7)
- RPS6KA4 (ribosomal protein S6 kinase A4)
- HOXB5 (homeobox B5)
- PHACTR2 (phosphatase and actin regulator 2)
- SULT1A2 (sulfotransferase family 1A member 2)
- IL22RA1 (interleukin 22 receptor subunit alpha 1)
- DHX58 (DExH-box helicase 58)
- GABRA3 (gamma-aminobutyric acid type A receptor subunit alpha3)
- TNFAIP2 (TNF alpha induced protein 2)
- FLNA (filamin A)
- SMPX (small muscle protein X-linked)
- PWWP2A (PWWP domain containing 2A)
- HMBS (hydroxymethylbilane synthase)
- IRS1 (insulin receptor substrate 1)
- WNT11 (Wnt family member 11)
- PSMB10 (proteasome 20S subunit beta 10)
- SAP30L (SAP30 like)
- CHST4 (carbohydrate sulfotransferase 4)
- GCNT3 (glucosaminyl (N-acetyl) transferase 3, mucin type)
- IFI35 (interferon induced protein 35)
- EFNA2 (ephrin A2)
- OBSCN (obscurin, cytoskeletal calmodulin and titin-interacting RhoGEF)
- APOL5 (apolipoprotein L5)
- COL9A3 (collagen type IX alpha 3 chain)
- FURIN (furin, paired basic amino acid cleaving enzyme)
- SSR4 (signal sequence receptor subunit 4)
- LZTR1 (leucine zipper like post translational regulator 1)
- PACS2 (phosphofurin acidic cluster sorting protein 2)
- ERO1A (endoplasmic reticulum oxidoreductase 1 alpha)
- TRIM14 (tripartite motif containing 14)
- PLAAT3 (phospholipase A and acyltransferase 3)
- LOC390998
- SAV1 (salvador family WW domain containing protein 1)
- SPTLC2 (serine palmitoyltransferase long chain base subunit 2)
- UPK2 (uroplakin 2)
- SMPD3 (sphingomyelin phosphodiesterase 3)
- EDAR (ectodysplasin A receptor)
- CYP3A4 (cytochrome P450 family 3 subfamily A member 4)
- ABCG2 (ATP binding cassette subfamily G member 2 (JR blood group))
- STX3 (syntaxin 3)
- ACAD10 (acyl-CoA dehydrogenase family member 10)
- PNKP (polynucleotide kinase 3'-phosphatase)
- LSM1 (LSM1 homolog, mRNA degradation associated)
- CBLC (Cbl proto-oncogene C)
- MUC8 (mucin 8)
- KIF20B (kinesin family member 20B)
- ALS2CL (ALS2 C-terminal like)
- CDC42BPB (CDC42 binding protein kinase beta)
- MMD (monocyte to macrophage differentiation associated)
- MX1 (MX dynamin like GTPase 1)
- B4GALT7 (beta-1,4-galactosyltransferase 7)
- GSDMB (gasdermin B)
- KLK11 (kallikrein related peptidase 11)
- SACK1E (scaffolding CK1 anchoring protein E)
- HDAC3 (histone deacetylase 3)
- CALML4 (calmodulin like 4)
- H2AC8 (H2A clustered histone 8)
- GABRE (gamma-aminobutyric acid type A receptor subunit epsilon)
- ABCB1 (ATP binding cassette subfamily B member 1)
- GNB5 (G protein subunit beta 5)
- POU2F3 (POU class 2 homeobox 3)
- HAP1 (huntingtin associated protein 1)
- ATP10B (ATPase phospholipid transporting 10B (putative))
- HMMR (hyaluronan mediated motility receptor)
- MGLL (monoglyceride lipase)
- PKP4 (plakophilin 4)
- ENDOD1 (endonuclease domain containing 1)
- CYP24A1 (cytochrome P450 family 24 subfamily A member 1)
- KLK6 (kallikrein related peptidase 6)
- TRIM21 (tripartite motif containing 21)
- RNF186 (ring finger protein 186)
- TGFBR2 (transforming growth factor beta receptor 2)
- FUCA1 (alpha-L-fucosidase 1)
- EPB41L1 (erythrocyte membrane protein band 4.1 like 1)
- TMPRSS5 (transmembrane serine protease 5)
- LMO4 (LIM domain only 4)
- KRT23 (keratin 23)
- MX2 (MX dynamin like GTPase 2)
- MUC13 (mucin 13, cell surface associated)
- CDC23 (cell division cycle 23)
- SERINC5 (serine incorporator 5)
- TAP2 (transporter 2, ATP binding cassette subfamily B member)
- SECTM1 (secreted and transmembrane 1)
- TEP1 (telomerase associated protein 1)
- MUC3B (mucin 3B, cell surface associated)
- DCPS (decapping enzyme, scavenger)

Low expression (113):
DYNC1LI1 VAMP7 GAD2 NME3 NOCT RIC8A GTF3A GABBR2 SARS1 ZNF264 LRRN2 PIP4K2A CDH19 OSTM1 PLEK GCAT RPS28 MRPL34 NR0B1 ELOVL5 AZI2 PLCL2 ATG4A ZNF331 GLO1
ZC3H13 DOP1A CLEC4E OPHN1 FRMD1 CALML3 RABGGTB ATF4 PSMF1 NTRK3 TSC1 OGFRL1 COL8A2 EXOC6B ZNF551 PRKACB SH3GL3 PHOX2A USP24 IL11 FGD1 ACTR2 MAGEH1 GPSM3 RPH3A
RNMT MAP3K7 BICD1 MPDZ ICAM4 NUP210 VLDLR EPS15 ATP5PB GARS1 SNX3 GTF2H1 RGS19 GLMN WDR46 HERPUD1 SH3BP5 OXSR1 DCP1A ZNF507 MDFIC KCNQ2 ABCD3 ZNF24 DNAJC3
PLPPR2 MRPS18C BICC1 FCAR SETMAR ASF1A RTCA WHR1 FHIT SLC35D1 CPN2 DHX29 MOS CISH ROBO1 PDSS2 C3AR1 THOC5 DDIT3 CTNNB1 CD34 ATG10 EDNRA FOXE1 BCL2
MKKS ZNF304 INHBE CEP63 P2RY1 MIS12 OLFML3 RNGTT TRIB3 RPF1 RECK DRG2 RAC3

Gene list: SW837
